# acylglycerol catabolic process (GO:0046464)

Organism: Homo sapiens
Source: miEAA, GO Annotations indirect mature

microRNAs (214):
hsa-miR-519c-3p hsa-miR-4429 hsa-miR-7151-5p hsa-miR-125b-5p hsa-miR-6783-3p hsa-miR-518a-5p hsa-miR-450b-3p hsa-miR-519b-3p hsa-miR-766-5p hsa-miR-17-5p hsa-miR-544b hsa-miR-4755-3p hsa-miR-7-5p hsa-miR-186-5p hsa-miR-6836-5p hsa-miR-552-3p hsa-miR-548ai hsa-miR-4329 hsa-miR-4508 hsa-miR-196b-5p hsa-miR-4781-5p hsa-miR-320a-3p hsa-miR-4264 hsa-miR-488-3p hsa-miR-335-5p
hsa-miR-4766-3p hsa-miR-769-3p hsa-miR-548bb-3p hsa-miR-4493 hsa-miR-6800-5p hsa-miR-205-5p hsa-miR-4733-5p hsa-miR-23a-5p hsa-miR-922 hsa-miR-6132 hsa-miR-15b-5p hsa-miR-4713-3p hsa-miR-145-5p hsa-miR-527 hsa-miR-186-3p hsa-miR-4745-3p hsa-miR-9-3p hsa-miR-4756-3p hsa-miR-4533 hsa-miR-7854-3p hsa-miR-1200 hsa-miR-561-5p hsa-miR-6783-5p hsa-miR-3174 hsa-miR-4725-3p
hsa-miR-939-3p hsa-miR-26a-5p hsa-miR-497-5p hsa-miR-6802-5p hsa-miR-1247-3p hsa-miR-548d-3p hsa-miR-3908 hsa-miR-1224-3p hsa-miR-519a-3p hsa-miR-1260b hsa-miR-1915-5p hsa-miR-26b-5p hsa-miR-4706 hsa-miR-1976 hsa-miR-4638-5p hsa-miR-92a-3p hsa-miR-6852-5p hsa-miR-921 hsa-miR-1-3p hsa-miR-1307-3p hsa-miR-548ah-3p hsa-miR-8086 hsa-miR-4324 hsa-miR-1252-5p hsa-miR-6741-3p
hsa-miR-519d-3p hsa-miR-498-5p hsa-miR-6856-5p hsa-miR-3177-5p hsa-miR-4489 hsa-miR-6838-5p hsa-miR-3161 hsa-miR-1909-3p hsa-miR-6134 hsa-miR-6506-5p hsa-miR-6778-3p hsa-miR-4758-5p hsa-miR-548aw hsa-miR-548x-3p hsa-miR-423-3p hsa-miR-548ac hsa-miR-320c hsa-miR-548ba hsa-miR-4251 hsa-miR-6780b-5p hsa-miR-424-5p hsa-miR-4765 hsa-miR-15a-5p hsa-miR-142-3p hsa-miR-1913
hsa-miR-4772-3p hsa-miR-3155a hsa-miR-4521 hsa-miR-6742-3p hsa-miR-548h-3p hsa-miR-5692a hsa-miR-744-5p hsa-miR-6722-3p hsa-miR-449c-3p hsa-miR-324-3p hsa-miR-33b-5p hsa-miR-938 hsa-miR-150-5p hsa-miR-4481 hsa-miR-6830-5p hsa-miR-4753-5p hsa-miR-20a-5p hsa-miR-127-5p hsa-miR-548am-3p hsa-miR-4747-3p hsa-miR-1238-5p hsa-miR-4650-5p hsa-miR-7106-5p hsa-miR-4747-5p hsa-miR-3133
hsa-miR-3200-5p hsa-miR-514b-3p hsa-miR-30c-5p hsa-miR-622 hsa-miR-33a-5p hsa-miR-548ag hsa-miR-570-5p hsa-miR-8080 hsa-miR-4476 hsa-miR-493-3p hsa-miR-320d hsa-miR-1260a hsa-miR-1244 hsa-miR-24-3p hsa-miR-93-5p hsa-miR-20b-5p hsa-miR-1205 hsa-miR-1264 hsa-miR-619-5p hsa-miR-3142 hsa-miR-3919 hsa-miR-33a-3p hsa-miR-1538 hsa-miR-6730-5p hsa-miR-3646
hsa-miR-7855-5p hsa-miR-4485-5p hsa-miR-6770-5p hsa-miR-196a-5p hsa-miR-6867-3p hsa-miR-484 hsa-miR-1294 hsa-miR-514a-3p hsa-miR-2467-3p hsa-miR-195-5p hsa-miR-1827 hsa-miR-2116-3p hsa-miR-218-5p hsa-miR-4703-5p hsa-miR-7155-3p hsa-miR-302a-5p hsa-miR-1245b-5p hsa-miR-4786-3p hsa-miR-548z hsa-miR-548j-3p hsa-miR-5681a hsa-miR-3155b hsa-miR-599 hsa-miR-6825-5p hsa-miR-5571-5p
hsa-miR-624-3p hsa-miR-4684-3p hsa-miR-661 hsa-miR-1253 hsa-miR-6758-5p hsa-miR-6876-5p hsa-miR-3942-5p hsa-let-7g-3p hsa-miR-548aq-3p hsa-miR-6828-5p hsa-let-7a-2-3p hsa-miR-6890-3p hsa-miR-26a-1-3p hsa-miR-1343-3p hsa-miR-320b hsa-miR-4713-5p hsa-miR-106b-5p hsa-miR-548aj-3p hsa-miR-6827-3p hsa-miR-16-5p hsa-miR-4745-5p hsa-miR-6728-3p hsa-miR-5196-5p hsa-miR-629-3p hsa-miR-532-3p
hsa-miR-296-3p hsa-miR-3136-3p hsa-miR-4710 hsa-miR-340-3p hsa-miR-548ae-3p hsa-miR-4271 hsa-miR-638 hsa-miR-23b-5p hsa-miR-4284 hsa-miR-6761-5p hsa-miR-1252-3p hsa-miR-1236-5p hsa-miR-6886-3p hsa-miR-26a-2-3p
